Organism: Caenorhabditis elegans
Source: Alliance of Genome Resources curated wild-type expression
Further genes annotated only to more specific terms: 1194

Genes expressed here (49):
- aak-2 (5'-AMP-activated protein kinase catalytic subunit alpha-2): (Nematoda Life Stage, in situ reporter) PMID:24516399
- ajm-1 (Apical junction molecule;Apical junction molecule ajm-1): (Nematoda Life Stage, immunohistochemistry) PMID:18411252; (Nematoda Life Stage, immunohistochemistry) PMID:11715019
- ben-1 (Tubulin beta chain): (Nematoda Life Stage, in situ reporter) PMID:26291158
- che-14 (SSD domain-containing protein): (Nematoda Life Stage, in situ reporter) PMID:18308937
- clh-3 (Chloride channel protein;Chloride channel protein clh-3): (Nematoda Life Stage, in situ reporter) PMID:11078724
- crml-1 (CARMIL pleckstrin homology domain-containing protein): (Nematoda Life Stage, in situ reporter) PMID:21611156
- D2096.6 (DUF5346 domain-containing protein): (Nematoda Life Stage, in situ reporter) PMID:23595631
- dlg-1 (Disks large homolog 1): (Nematoda Life Stage, immunohistochemistry) PMID:18411252; (Nematoda Life Stage, in situ reporter) PMID:18308937; 1 more
- dop-1 (Dopamine receptor 1): (adult Ce, in situ reporter) PMID:27261197
- ehs-1 (Eps15 (endocytosis protein) Homologous Sequence): (Nematoda Life Stage, in situ reporter) PMID:26291158
- erm-1 (Moesin/ezrin/radixin homolog 1): (Nematoda Life Stage, in situ reporter) PMID:15177034; (fully-elongated embryo Ce, in situ reporter) PMID:32586975; 1 more
- F21D5.9 (C2H2-type domain-containing protein): (Nematoda Life Stage, in situ reporter) PMID:15375261
- frk-1 (Fer-related kinase 1): (Nematoda Life Stage, immunohistochemistry) PMID:15958510
- grld-1 (RRM domain-containing protein): (Nematoda Life Stage, in situ reporter) PMID:21037582
- hst-3.2 (Sulfotransferase domain-containing protein): (Nematoda Life Stage, in situ reporter) PMID:23451335
- kpc-1 (Furin-like protease kpc-1): (Nematoda Life Stage, in situ reporter) PMID:23932402
- lgl-1 (Lethal giant larvae homologue 2 domain-containing protein): (Nematoda Life Stage, in situ reporter) PMID:21041363
- lin-17 (Frizzled-4): (Nematoda Life Stage, in situ reporter) PMID:23376536
- maco-1 (Macoilin): (Nematoda Life Stage, in situ reporter) PMID:26291158
- magi-1 (Guanylate kinase;Membrane-associated guanylate kinase, WW and PDZ domain-containing protein 2;PDZ domain-containing protein): (Nematoda Life Stage, immunohistochemistry) PMID:22981773
- mtm-9 (Myotubularin-related protein 9): (Nematoda Life Stage, in situ reporter) PMID:21076391
- nfm-1 (FERM domain-containing protein): (Nematoda Life Stage, in situ reporter) PMID:15177034
- nsf-1 (Vesicle-fusing ATPase): (Nematoda Life Stage, in situ reporter) PMID:26291158
- pac-1 (GTPase-activating protein pac-1;PH domain-containing protein;Rho-GAP domain-containing protein): (Nematoda Life Stage, in situ reporter) PMID:28903999
- par-6 (Partitioning defective protein 6): (Nematoda Life Stage, in situ reporter) PMID:17314130
- pax-1 (Paired box protein 1 homolog): (Nematoda Life Stage, in situ reporter) PMID:17009877
- pnp-1 (Purine nucleoside phosphorylase): (Nematoda Life Stage, in situ reporter) PMID:33878133
- ptr-4 (SSD domain-containing protein): (3-fold embryo Ce, expression assay) PMID:34740248; (fully-elongated embryo Ce, expression assay) PMID:34740248; 2 more
- ric-19 (Resistance to inhibitors of cholinesterase protein 19): (Nematoda Life Stage, in situ reporter) PMID:26291158
- ric-4 (Synaptosomal-associated protein): (Nematoda Life Stage, in situ reporter) PMID:26291158
- rsu-1 (Ras suppressor protein 1): (adult Ce, in situ reporter) PMID:27307240
- shn-1 (Protein shank): (Nematoda Life Stage, in situ reporter) PMID:26291158
- sma-1 (Spectrin beta chain): (Nematoda Life Stage, in situ reporter) PMID:21868609
- smf-3 (NRAMP-like transporter smf-3): (Nematoda Life Stage, in situ reporter) PMID:19785996
- snb-1 (Synaptobrevin-1): (Nematoda Life Stage, in situ reporter) PMID:26291158
- snn-1 (ATP-grasp domain-containing protein): (Nematoda Life Stage, in situ reporter) PMID:26291158
- snt-1 (C2 domain-containing protein;Synaptotagmin-1): (Nematoda Life Stage, in situ reporter) PMID:26291158
- syd-2 (Liprin-alpha): (Nematoda Life Stage, in situ reporter) PMID:26291158
- tbb-1 (Tubulin beta chain): (Nematoda Life Stage, in situ reporter) PMID:26291158
- tbb-4 (Tubulin beta-4 chain): (Nematoda Life Stage, in situ reporter) PMID:26291158
- unc-104 (Kinesin-like protein unc-104): (Nematoda Life Stage, in situ reporter) PMID:26291158
- unc-108 (Ras-related protein Rab-2): (Nematoda Life Stage, in situ reporter) PMID:26291158
- unc-11 (Phosphatidylinositol-binding clathrin assembly protein unc-11): (Nematoda Life Stage, in situ reporter) PMID:26291158; (Nematoda Life Stage, expression assay) PMID:33937722
- unc-34 (VASP tetramerization domain-containing protein;VASP_tetra domain-containing protein;WH1 domain-containing protein): (Nematoda Life Stage, immunohistochemistry) PMID:17935994; (Nematoda Life Stage, immunohistochemistry) PMID:20452341
- unc-57 (Endophilin-A homolog): (Nematoda Life Stage, in situ reporter) PMID:26291158
- unc-64 (Syntaxin-1A homolog): (Nematoda Life Stage, in situ reporter) PMID:26291158
- unc-71 (Disintegrin and metalloproteinase domain-containing protein unc-71): (Nematoda Life Stage, RNA in situ) PMID:8970152
- vab-9 (Transmembrane protein 47): (Nematoda Life Stage, immunohistochemistry) PMID:12819787
- yap-1 (Yes-associated protein homolog 1): (Nematoda Life Stage, in situ reporter) PMID:23396260

Structure: epithelial cell
cell of epithelium, the layer of cells that cover the external surface of an organism as well as forming an inner lining between the tissues and organs of that organism and the external environment. In C. elegans epithelial cells include epithelium of the alimentary tract, intestinal cells, hypodermis, interfacial cells and somatic gonad cells.
Identifier: WBbt:0003672
Parent terms: is a Cell; part of epithelial system
Child terms with annotated genes: interfacial epithelial cell (384); rectal valve cell (48); vulval cell (152); hypodermal cell (798); pharyngeal-intestinal valve cell (6); uterine epithelial cell (147)
